Organism: Homo sapiens
Source: miEAA, NPInter mature

microRNAs (1):
- hsa-miR-615-3p

microRNA set: ITGA7
